Organism: Homo sapiens
Source: Harmonizome dataset Reactome Pathways 2014
Set type: pathway

Genes (28):
BDP1, BRF2, CRCP, POLR1C, POLR1D, POLR2E, POLR2F, POLR2H, POLR2K, POLR2L, POLR3A, POLR3B, POLR3C, POLR3D, POLR3E, POLR3F, POLR3G, POLR3GL, POLR3H, POLR3K, POU2F1, SNAPC1, SNAPC2, SNAPC3, SNAPC4,
SNAPC5, TBP, ZNF143

Set: RNA Polymerase III Transcription Initiation From Type 3 Promoter
Link: http://www.reactome.org/PathwayBrowser/#/R-HSA-76071
